Organism: Canis lupus familiaris
Source: Gene Ontology annotations
Aspect: molecular function
Evidence codes: IEA electronic annotation

Genes annotated directly: enables, IEA (4):
- EGLN1 (egl-9 family hypoxia inducible factor 1)
- EGLN2 (egl-9 family hypoxia inducible factor 2)
- EGLN3 (egl-9 family hypoxia inducible factor 3)
- OGFOD1 (2-oxoglutarate and iron dependent oxygenase domain containing 1)

Further genes annotated to more specific terms (8):
- P4HTM (prolyl 4-hydroxylase, transmembrane)
- P4HA3 (prolyl 4-hydroxylase subunit alpha 3)
- P4HA1 (prolyl 4-hydroxylase subunit alpha 1)
- P4HA2 (prolyl 4-hydroxylase subunit alpha 2)
- P3H1 (prolyl 3-hydroxylase 1)
- P4HB (prolyl 4-hydroxylase subunit beta)
- P3H2 (prolyl 3-hydroxylase 2)
- P3H3 (prolyl 3-hydroxylase 3)

GO term: peptidyl-proline dioxygenase activity
Catalysis of the reaction: peptidyl L-proline + 2-oxoglutarate + O2 = peptidyl hydroxy-L-proline + succinate + CO2.
Identifier: GO:0031543
Parent terms: is a 2-oxoglutarate-dependent dioxygenase activity; is a catalytic activity, acting on a protein
Child terms with annotated genes: procollagen-proline dioxygenase activity (8); peptidyl-proline 3-dioxygenase activity (3); peptidyl-proline 4-dioxygenase activity (8)
